# Phox2b

Organism: Mus musculus
Source: miEAA, miRTarBase mature

microRNAs (5):
- mmu-miR-362-3p
- mmu-miR-329-3p
- mmu-miR-743b-3p
- mmu-miR-743a-3p
- mmu-miR-598-3p
